# Meningioma

Organism: Homo sapiens
Source: miEAA, miRWalk Diseases mature

microRNAs (1):
hsa-miR-200a-3p
